Organism: Pseudomonas aeruginosa PAO1
Source: Gene Ontology annotations
Aspect: molecular function
Evidence codes: IEA electronic annotation; ISS sequence or structural similarity

Genes annotated directly (1):
- sdhB: enables, IEA; ISS PMID:2997176

Genes annotated directly: enables, IEA (59):
nuoB, PA2953, iscA, PA3481, PA4620, soxA, nirJ, thiC, vanB, PA3806, bioB, PA1839, PA0916, hcnA, iscU, PA2956, PA0386, PA2906, PA4131, PA0975, PA2726, PA4772, PA0069, PA4928, nuoG,
fdx, cysI, xylZ, PA1602, PA1931, PA1881, PA0440, PA0638, PA1551, PA5236, pqqE, xdhA, PA3980, glcF, PA4889, PA3498, moaA1, PA4950, gltD, PA0665, moaA2, PA4331, PA4130, PA2379, lipA,
PA3490, PA1847, antC, dgcB, gbcB, nirB, nrdG, nqrF, hemN

Further genes annotated to more specific terms (46):
- acnA (aconitate hydratase)
- acnB (aconitate hydratase B)
- antA (anthranilate dioxygenase large subunit)
- cysH (phosphoadenosine phosphosulfate reductase)
- edd (phosphogluconate dehydratase)
- fdnG (formate dehydrogenase-O major subunit)
- fdnH (nitrate-inducible formate dehydrogenase subunit beta)
- gbcA (protein GbcA)
- ilvD (dihydroxy-acid dehydratase)
- iscS (cysteine desulfurase)
- ispG
- leuC (3-isopropylmalate dehydratase large subunit)
- lytB (4-hydroxy-3-methylbut-2-enyl diphosphate reductase)
- mutY (A/G-specific adenine glycosylase)
- nadA (quinolinate synthetase)
- napA (nitrate reductase catalytic subunit)
- napF (ferredoxin protein NapF)
- narG (respiratory nitrate reductase subunit alpha)
- nirD (assimilatory nitrite reductase small subunit)
- nth (endonuclease III)
- nuoE (NADH-quinone oxidoreductase subunit E)
- nuoF (NADH dehydrogenase I subunit F)
- nuoI (NADH-quinone oxidoreductase subunit I)
- PA0545 (hypothetical protein)
- PA0794 (aconitate hydratase)
- PA1045 (ATP-dependent DNA helicase DinG)
- PA1192 (tRNA 2-thiocytidine biosynthesis protein TtcA)
- PA1779 (assimilatory nitrate reductase)
- PA2083 (ring-hydroxylating dioxygenase subunit)
- PA2714 (molybdopterin oxidoreductase)
- PA3377 (hypothetical protein)
- PA3491 (electron transport complex subunit C)
- PA3500 (hypothetical protein)
- PA3530 (hypothetical protein)
- PA3912 (hypothetical protein)
- PA3913 (protease)
- PA4333 (fumarase)
- PA4431
- PA4711 (hypothetical protein)
- PA5181 (oxidoreductase)
- prpD (2-methylcitrate dehydratase)
- sdaA (L-serine dehydratase)
- sdaB (L-serine dehydratase)
- soxR (redox-sensitive transcriptional activator SoxR)
- vanA (vanillate O-demethylase oxygenase)
- xylX (toluate 1,2-dioxygenase subunit alpha)

GO term: iron-sulfur cluster binding
Binding to an iron-sulfur cluster, a combination of iron and sulfur atoms.
Identifier: GO:0051536
Synonyms: Fe/S binding; iron sulfur cluster binding; iron sulphur cluster binding; iron-sulphur cluster binding
Parent terms: is a metal cluster binding
Child terms with annotated genes: 2 iron, 2 sulfur cluster binding (35); 3 iron, 4 sulfur cluster binding (1); 4 iron, 4 sulfur cluster binding (53)
